Gene class: Elevated expression in mammillary body (brain cell type)
Species: Homo sapiens
Database: Human Protein Atlas

Genes (146):
- ARHGEF16 (Rho guanine nucleotide exchange factor 16): (cell type enhanced, 17.0 nCPM)
- ACTL8 (actin like 8): (cell type enhanced, 1.2 nCPM)
- HTR7 (5-hydroxytryptamine receptor 7): (cell type enhanced, 335.5 nCPM)
- SYNE4 (spectrin repeat containing nuclear envelope family member 4): (group enriched, 14.6 nCPM)
- ADRA1D (adrenoceptor alpha 1D): (group enriched, 9.3 nCPM)
- LTBP1 (latent transforming growth factor beta binding protein 1): (cell type enhanced, 645.5 nCPM)
- NKX2-8 (NK2 homeobox 8): (group enriched, 6.0 nCPM)
- OR8A1 (olfactory receptor family 8 subfamily A member 1): (cell type enhanced, 1.6 nCPM)
- ADAM7 (ADAM metallopeptidase domain 7): (cell type enhanced, 16.6 nCPM)
- VSIG10L2 (V-set and immunoglobulin domain containing 10 like 2): (cell type enhanced, 1.3 nCPM)
- ADCYAP1 (adenylate cyclase activating polypeptide 1): (cell type enhanced, 125.3 nCPM)
- IZUMO2 (IZUMO family member 2): (cell type enhanced, 2.7 nCPM)
- KCNK9 (potassium two pore domain channel subfamily K member 9): (cell type enhanced, 53.4 nCPM)
- DYSF (dysferlin): (cell type enhanced, 168.4 nCPM)
- GRPR (gastrin releasing peptide receptor): (group enriched, 7.0 nCPM)
- EPHA8 (EPH receptor A8): (cell type enhanced, 38.8 nCPM)
- ARPP21 (cAMP regulated phosphoprotein 21): (cell type enhanced, 2425.7 nCPM)
- CHRNB3 (cholinergic receptor nicotinic beta 3 subunit): (cell type enhanced, 27.8 nCPM)
- CALHM1 (calcium homeostasis modulator 1): (cell type enhanced, 4.5 nCPM)
- C14orf39 (chromosome 14 open reading frame 39): (cell type enhanced, 46.6 nCPM)
- LGALS16 (galectin 16): (group enriched, 2.4 nCPM)
- HTR2A (5-hydroxytryptamine receptor 2A): (cell type enhanced, 206.5 nCPM)
- NRP2 (neuropilin 2): (cell type enhanced, 448.4 nCPM)
- SARDH (sarcosine dehydrogenase): (cell type enhanced, 15.0 nCPM)
- DEPTOR (DEP domain containing MTOR interacting protein): (cell type enhanced, 269.0 nCPM)
- SCTR (secretin receptor): (cell type enhanced, 8.3 nCPM)
- OR2T12 (olfactory receptor family 2 subfamily T member 12): (cell type enhanced, 1.6 nCPM)
- DGKB (diacylglycerol kinase beta): (cell type enhanced, 4039.7 nCPM)
- FBXO40 (F-box protein 40): (cell type enhanced, 8.1 nCPM)
- MMEL1 (membrane metalloendopeptidase like 1): (group enriched, 4.2 nCPM)
- ADAMTS15 (ADAM metallopeptidase with thrombospondin type 1 motif 15): (group enriched, 6.5 nCPM)
- KCNK15 (potassium two pore domain channel subfamily K member 15): (cell type enhanced, 4.6 nCPM)
- SHH (sonic hedgehog signaling molecule): (cell type enriched, 31.7 nCPM)
- ANKRD34C (ankyrin repeat domain 34C): (cell type enhanced, 9.2 nCPM)
- TENM2 (teneurin transmembrane protein 2): (cell type enhanced, 6183.6 nCPM)
- HTR4 (5-hydroxytryptamine receptor 4): (cell type enhanced, 292.7 nCPM)
- FOXB1 (forkhead box B1): (group enriched, 56.2 nCPM)
- GPR139 (G protein-coupled receptor 139): (cell type enhanced, 41.7 nCPM)
- SMPX (small muscle protein X-linked): (group enriched, 16.3 nCPM)
- SLIT2 (slit guidance ligand 2): (cell type enhanced, 1693.5 nCPM)
- RIT2 (Ras like without CAAX 2): (cell type enhanced, 772.1 nCPM)
- STAC (SH3 and cysteine rich domain): (cell type enhanced, 274.6 nCPM)
- DAPL1 (death associated protein like 1): (cell type enhanced, 34.2 nCPM)
- ADAMTS3 (ADAM metallopeptidase with thrombospondin type 1 motif 3): (cell type enhanced, 176.8 nCPM)
- TMPRSS11F (transmembrane serine protease 11F): (cell type enhanced, 9.2 nCPM)
- MAMDC2 (MAM domain containing 2): (cell type enhanced, 335.2 nCPM)
- CRHBP (corticotropin releasing hormone binding protein): (group enriched, 52.1 nCPM)
- SIM1 (SIM bHLH transcription factor 1): (cell type enriched, 89.4 nCPM)
- PPARGC1A (PPARG coactivator 1 alpha): (cell type enhanced, 499.5 nCPM)
- KCNA4 (potassium voltage-gated channel subfamily A member 4): (cell type enhanced, 57.5 nCPM)
- TAFA1 (TAFA chemokine like family member 1): (cell type enhanced, 3057.2 nCPM)
- HAPLN4 (hyaluronan and proteoglycan link protein 4): (cell type enhanced, 54.5 nCPM)
- COLEC10 (collectin subfamily member 10): (cell type enhanced, 29.7 nCPM)
- CCDC158 (coiled-coil domain containing 158): (cell type enhanced, 42.4 nCPM)
- LGALS13 (galectin 13): (group enriched, 5.3 nCPM)
- TCHH (trichohyalin): (cell type enhanced, 1.8 nCPM)
- NKX2-1 (NK2 homeobox 1): (group enriched, 2.2 nCPM)
- CDT1 (chromatin licensing and DNA replication factor 1): (cell type enhanced, 2.4 nCPM)
- MAL2 (mal, T cell differentiation protein 2): (cell type enhanced, 169.5 nCPM)
- INPP5J (inositol polyphosphate-5-phosphatase J): (cell type enhanced, 51.1 nCPM)
- NXPE4 (neurexophilin and PC-esterase domain family member 4): (cell type enhanced, 1.3 nCPM)
- OTOS (otospiralin): (cell type enhanced, 7.6 nCPM)
- ADAMDEC1 (ADAM like decysin 1): (cell type enriched, 2.0 nCPM)
- C8orf90 (chromosome 8 open reading frame 90): (cell type enhanced, 6.7 nCPM)
- NPFFR1 (neuropeptide FF receptor 1): (cell type enhanced, 34.1 nCPM)
- P2RX6 (purinergic receptor P2X 6): (cell type enhanced, 26.5 nCPM)
- MB (myoglobin): (cell type enhanced, 1.2 nCPM)
- GALNTL6 (polypeptide N-acetylgalactosaminyltransferase like 6): (cell type enhanced, 12327.0 nCPM)
- TNFRSF11B (TNF receptor superfamily member 11b): (cell type enhanced, 45.3 nCPM)
- CHRNA7 (cholinergic receptor nicotinic alpha 7 subunit): (cell type enhanced, 168.8 nCPM)
- CCKAR (cholecystokinin A receptor): (cell type enhanced, 3.8 nCPM)
- DRD3 (dopamine receptor D3): (group enriched, 106.0 nCPM)
- ACTN2 (actinin alpha 2): (cell type enhanced, 315.0 nCPM)
- OR9H1 (olfactory receptor family 9 subfamily H member 1 (gene/pseudogene)): (cell type enhanced, 3.2 nCPM)
- TRH (thyrotropin releasing hormone): (cell type enhanced, 16.7 nCPM)
- LHX5 (LIM homeobox 5): (cell type enhanced, 6.5 nCPM)
- GOLGA8K (golgin A8 family member K): (cell type enhanced, 1.6 nCPM)
- NXPH4 (neurexophilin 4): (cell type enhanced, 21.0 nCPM)
- ALCAM (activated leukocyte cell adhesion molecule): (cell type enhanced, 2102.2 nCPM)
- CPA5 (carboxypeptidase A5): (cell type enhanced, 1.4 nCPM)
- UNC13C (unc-13 homolog C): (cell type enhanced, 1477.0 nCPM)
- FSHR (follicle stimulating hormone receptor): (group enriched, 193.1 nCPM)
- TMEM275 (transmembrane protein 275): (cell type enhanced, 20.9 nCPM)
- F7 (coagulation factor VII): (cell type enhanced, 1.2 nCPM)
- EPN3 (epsin 3): (cell type enhanced, 4.2 nCPM)
- CCDC188 (coiled-coil domain containing 188): (cell type enhanced, 2.2 nCPM)
- MYO5B (myosin VB): (cell type enhanced, 375.0 nCPM)
- OXGR1 (oxoglutarate receptor 1): (cell type enhanced, 3.8 nCPM)
- GADL1 (GAD like acidic amino acid decarboxylase 1): (group enriched, 27.4 nCPM)
- ELAVL2 (ELAV like RNA binding protein 2): (cell type enhanced, 559.3 nCPM)
- MKX (mohawk homeobox): (cell type enhanced, 121.1 nCPM)
- PITX2 (paired like homeodomain 2): (cell type enriched, 75.2 nCPM)
- ONECUT2 (one cut homeobox 2): (group enriched, 263.4 nCPM)
- SLC5A8 (solute carrier family 5 member 8): (cell type enhanced, 128.3 nCPM)
- SLC17A6 (solute carrier family 17 member 6): (group enriched, 152.0 nCPM)
- LAD1 (ladinin 1): (cell type enriched, 2.3 nCPM)
- TAFA4 (TAFA chemokine like family member 4): (cell type enhanced, 330.2 nCPM)
- PAPPA (pappalysin 1): (cell type enhanced, 129.9 nCPM)
- BDNF (brain derived neurotrophic factor): (cell type enhanced, 126.7 nCPM)
- PCDH19 (protocadherin 19): (cell type enhanced, 296.4 nCPM)
- TAC1 (tachykinin precursor 1): (group enriched, 307.5 nCPM)
- INA (internexin neuronal intermediate filament protein alpha): (cell type enhanced, 160.5 nCPM)
- GRM7 (glutamate metabotropic receptor 7): (cell type enhanced, 3463.7 nCPM)
- LHX1 (LIM homeobox 1): (cell type enhanced, 98.7 nCPM)
- PHOSPHO1 (phosphoethanolamine/phosphocholine phosphatase 1): (cell type enhanced, 3.3 nCPM)
- TMEM196 (transmembrane protein 196): (cell type enhanced, 167.5 nCPM)
- CUX2 (cut like homeobox 2): (cell type enhanced, 524.1 nCPM)
- CRYBG3 (crystallin beta-gamma domain containing 3): (cell type enhanced, 311.8 nCPM)
- LRRC14B (leucine rich repeat containing 14B): (cell type enhanced, 1.6 nCPM)
- WFDC8 (WAP four-disulfide core domain 8): (cell type enhanced, 1.2 nCPM)
- MRGPRE (MAS related GPR family member E): (cell type enhanced, 8.1 nCPM)
- MYL2 (myosin light chain 2): (cell type enriched, 3.1 nCPM)
- CFC1 (cryptic, EGF-CFC family member 1): (cell type enhanced, 18.8 nCPM)
- LANCL3 (LanC like family member 3): (cell type enhanced, 52.9 nCPM)
- DEFB134 (defensin beta 134): (cell type enhanced, 1.3 nCPM)
- KCNH6 (potassium voltage-gated channel subfamily H member 6): (cell type enhanced, 6.3 nCPM)
- MARCHF11 (membrane associated ring-CH-type finger 11): (cell type enhanced, 481.5 nCPM)
- HS6ST3 (heparan sulfate 6-O-sulfotransferase 3): (cell type enhanced, 4377.5 nCPM)
- CPA4 (carboxypeptidase A4): (cell type enhanced, 2.0 nCPM)
- HAPLN1 (hyaluronan and proteoglycan link protein 1): (cell type enhanced, 53.2 nCPM)
- TOX (thymocyte selection associated high mobility group box): (cell type enhanced, 1804.9 nCPM)
- CPNE9 (copine family member 9): (group enriched, 178.2 nCPM)
- SHISAL1 (shisa like 1): (cell type enhanced, 71.5 nCPM)
- BACE2 (beta-secretase 2): (cell type enhanced, 188.6 nCPM)
- ADGRL2 (adhesion G protein-coupled receptor L2): (cell type enhanced, 1846.8 nCPM)
- SLC4A9 (solute carrier family 4 member 9): (cell type enhanced, 10.5 nCPM)
- CITED1 (Cbp/p300 interacting transactivator with ED-rich tail 1): (cell type enhanced, 10.3 nCPM)
- SLC9A3 (solute carrier family 9 member A3): (cell type enhanced, 4.7 nCPM)
- KNCN (kinocilin): (cell type enhanced, 5.1 nCPM)
- SLC35F4 (solute carrier family 35 member F4): (cell type enhanced, 568.1 nCPM)
- OPN5 (opsin 5): (cell type enhanced, 7.4 nCPM)
- NPSR1 (neuropeptide S receptor 1): (cell type enhanced, 130.5 nCPM)
- STC1 (stanniocalcin 1): (group enriched, 30.9 nCPM)
- TMPRSS11D (transmembrane serine protease 11D): (cell type enhanced, 33.0 nCPM)
- CCDC68 (coiled-coil domain containing 68): (group enriched, 42.7 nCPM)
- INSM2 (INSM transcriptional repressor 2): (cell type enhanced, 10.7 nCPM)
- HTR1E (5-hydroxytryptamine receptor 1E): (cell type enhanced, 325.5 nCPM)
- ANK1 (ankyrin 1): (cell type enhanced, 298.3 nCPM)
- FAT3 (FAT atypical cadherin 3): (cell type enhanced, 2248.0 nCPM)
- PLXDC2 (plexin domain containing 2): (group enriched, 2635.2 nCPM)
- SALL3 (spalt like transcription factor 3): (cell type enhanced, 37.5 nCPM)
- PMCH (pro-melanin concentrating hormone): (cell type enhanced, 4.7 nCPM)
- NEFH (neurofilament heavy chain): (cell type enhanced, 92.3 nCPM)
- GCGR (glucagon receptor): (cell type enhanced, 1.5 nCPM)
- COL25A1 (collagen type XXV alpha 1 chain): (cell type enhanced, 849.5 nCPM)
- ADARB2 (adenosine deaminase RNA specific B2 (inactive)): (cell type enhanced, 4248.6 nCPM)
